Organism: Homo sapiens
Source: GenCC gene-disease validity submissions

Genes (2):
- COQ6 (coenzyme Q6, monooxygenase): limited (autosomal dominant, Ambry Genetics)
- SMARCB1 (SWI/SNF related BAF chromatin remodeling complex subunit B1): strong (autosomal dominant, Ambry Genetics); definitive (autosomal dominant, G2P) PMID:9671307 PMID:10521299

Disease: SMARCB1-related schwannomatosis
Identifier: MONDO:0024517
